TG(15:0/20:2n6/24:0)
Homo sapiens, Harmonizome dataset HMDB Metabolites of Enzymes

Link: http://www.hmdb.ca/metabolites/HMDB43458
Set type: metabolite
Association: protein-metabolite associations by manual literature curation
Measurement: association by literature curation

Genes (34):
- APOA1 (apolipoprotein A1)
- APOA4 (apolipoprotein A4)
- APOA5 (apolipoprotein A5)
- APOB (apolipoprotein B)
- APOC3 (apolipoprotein C3)
- APOE (apolipoprotein E)
- CD36 (CD36 molecule (CD36 blood group))
- CEL (carboxyl ester lipase)
- CES1 (carboxylesterase 1)
- CETP (cholesteryl ester transfer protein)
- CPT1A (carnitine palmitoyltransferase 1A)
- CPT1B (carnitine palmitoyltransferase 1B)
- CPT2 (carnitine palmitoyltransferase 2)
- DGAT1 (diacylglycerol O-acyltransferase 1)
- DGAT2 (diacylglycerol O-acyltransferase 2)
- LIPA (lipase A, lysosomal acid type)
- LIPC (lipase C, hepatic type)
- LIPE (lipase E, hormone sensitive type)
- LIPF (lipase F, gastric type)
- LIPG (lipase G, endothelial type)
- LPL (lipoprotein lipase)
- MGLL (monoglyceride lipase)
- MOGAT1 (monoacylglycerol O-acyltransferase 1)
- MOGAT2 (monoacylglycerol O-acyltransferase 2)
- MOGAT3 (monoacylglycerol O-acyltransferase 3)
- MTTP (microsomal triglyceride transfer protein)
- P4HB (prolyl 4-hydroxylase subunit beta)
- PLB1 (phospholipase B1)
- PNLIP (pancreatic lipase)
- PNLIPRP1 (pancreatic lipase related protein 1)
- PNLIPRP2 (pancreatic lipase related protein 2 (gene/pseudogene))
- PNPLA3 (patatin like domain 3, 1-acylglycerol-3-phosphate O-acyltransferase)
- PNPLA4 (patatin like domain 4, phospholipase and triacylglycerol lipase)
- SLC27A1 (solute carrier family 27 member 1)
